Organism: Oryza sativa
Source: Plant Cell Marker DataBase
Tissue: vascular system

Markers, experimental evidence (1):
- LOC4333615 (cation/calcium exchanger 1): PMID 29696032

Cell type: xylem vessel, vascular system
Plant Ontology: PO:0025417
